GO term: regulation of superoxide metabolic process
Species: Mus musculus
Database: Gene Ontology annotations
Description: Any process that modulates the rate, frequency, or extent of superoxide metabolism, the chemical reactions and pathways involving superoxide, the superoxide anion O2- (superoxide free radical), or any compound containing this species.
Identifier: GO:0090322
Synonyms: regulation of superoxide metabolism
Parent terms: is a regulation of reactive oxygen species metabolic process
Regulates: regulates superoxide metabolic process
Child terms with annotated genes: regulation of superoxide anion generation (32); regulation of removal of superoxide radicals (7)
Aspect: biological process
Evidence codes: ISO sequence orthology

Genes annotated directly (1):
- Shc1 (src homology 2 domain-containing transforming protein C1): involved in, ISO

Further genes annotated to more specific terms (39):
Cd177, Dhfr, F2rl1, Gnai2, Il18, Itgb2, Lypd10, Egfr, Cyba, Prkcd, Acp5, Cxcl1, Clec7a, Gnai3, Itgb2l, Fbln5, Fpr2, Crp, Nox1, Atp7a, Gch1, Cd36, Mapt, Tyrobp, Gstp1,
App, Atox1, Syk, Hvcn1, Pon3, Agt, Akt1, Itgam, Tgfb1, Nfe2l2, Lypd11, Agtr1a, Sod1, Elavl1
